Organism: Homo sapiens
Source: Rat Genome Database disease ontology annotations
Evidence codes: IAGP association of genotype and phenotype

Genes annotated directly (1):
- MVD (mevalonate diphosphate decarboxylase): IAGP from ClinVar; IAGP from OMIM; IAGP from ClinVar PMID:25741868

Disease: Porokeratosis 7, Multiple Types
A rare skin disorder characterized by one or more annular plaques with a surrounding raised horny border that spreads centrifugally. Variants of porokeratosis have been described that differ in morphologic shapes, distribution, and clinical course. However, several families with expression of more than one variant of porokeratosis among members, and individuals expressing more than one variant, have been reported, suggesting that the distinctions among these variants may be artificial. Multiple types of porokeratosis (POROK7) are caused by heterozygous mutation in the MVD gene on chromosome 16q24. (OMIM)
Identifier: DOID:9000411
Synonyms: multiple types of porokeratosis 7; MVD-RELATED CONDITION; POROK7
Parent terms: is a porokeratosis
